GO term: tetrahydrofolate interconversion
Species: Macaca mulatta
Database: Gene Ontology annotations
Description: The chemical reactions and pathways by which one-carbon (C1) units are transferred between tetrahydrofolate molecules, to synthesize other tetrahydrofolate molecules.
Identifier: GO:0035999
Synonyms: folate cycle; folate transformations
Parent terms: is a one-carbon metabolic process; is a tetrahydrofolate biosynthetic process
Aspect: biological process
Evidence codes: IBA biological aspect of ancestor; IEA electronic annotation

Genes annotated directly (5):
- MTHFD2L (methylenetetrahydrofolate dehydrogenase (NADP+ dependent) 2 like): involved in, IBA; IEA
- MTHFD2 (methylenetetrahydrofolate dehydrogenase (NADP+ dependent) 2, methenyltetrahydrofolate cyclohydrolase): involved in, IEA; IBA
- MTHFS (methenyltetrahydrofolate synthetase): involved in, IBA; IEA
- MTHFR (methylenetetrahydrofolate reductase): involved in, IEA; IBA
- MTHFD1 (methylenetetrahydrofolate dehydrogenase, cyclohydrolase and formyltetrahydrofolate synthetase 1): involved in, IEA; IBA

Genes annotated directly: involved in, IEA (5):
- MTHFD1L (methylenetetrahydrofolate dehydrogenase (NADP+ dependent) 1 like)
- SHMT1 (serine hydroxymethyltransferase 1)
- TYMS (thymidylate synthetase)
- ALDH1L1 (aldehyde dehydrogenase 1 family member L1)
- SHMT2 (serine hydroxymethyltransferase 2)
